# NONMMUG017477

Organism: Mus musculus
Source: miEAA, NPInter mature

microRNAs (5):
- mmu-miR-582-5p
- mmu-miR-760-3p
- mmu-miR-326-3p
- mmu-miR-378a-3p
- mmu-miR-330-5p
